# RELA GM18505 HG19

Organism: Homo sapiens
Source: ChEA3, ENCODE ChIP-seq library
Content: genes bound by the factor in one ENCODE ChIP-seq experiment

Putative targets (1833):
ABCC4, ABCD2, ABI1, ABI3, ACAA1, ACBD5, ACKR3, ACOT13, ACSL1, ACSL3, ACSS1, ACTA2, ACTB, ACTG1, ACTR3, ADAT2, ADAT3, ADGRG5, ADK, ADPRH, AFF3, AFG1L, AFG2B, AGA, AGBL5,
AGPAT3, AGPAT4, AGPAT5, AHSA2P, AICDA, AIM2, AIMP1, AKAP8L, AKIRIN2, AKT1S1, ALDH16A1, ALKBH6, AMACR, AMD1, AMER1, AMZ2P1, ANAPC16, ANGPTL6, ANKRD26, ANKRD33B, ANKS1A, ANO9, ANP32E, ANXA7, AP1G1,
AP1S2, AP1S3, AP3M1, AP3S1, AP4E1, APBA3, APBB1IP, APEX2, APLF, APOBR, APOM, ARF4, ARHGAP1, ARHGAP17, ARHGAP21, ARHGAP24, ARHGAP25, ARHGAP30, ARHGAP31, ARHGAP4, ARHGEF1, ARID4B, ARID5A, ARL3, ARL5B,
ARL6IP5, ARL6IP6, ARMC5, ARPC2, ARPC5L, ART3, ASB1, ASB2, ASCC1, ASF1B, ASH2L, ATAD1, ATAD2B, ATF5, ATG12, ATG16L2, ATG2B, ATG5, ATM, ATP2C1, ATP5IF1, ATP5ME, ATP5PF, ATP6V1A, ATP6V1C1,
ATP6V1D, ATP6V1E2, ATP8A1, ATXN2, ATXN2L, AUP1, AZIN1, B2M, B3GNT7, B9D2, BAG2, BATF, BAZ1A, BAZ1B, BCAT1, BCKDHA, BCL10, BCL2A1, BCL2L12, BCL3, BCLAF1, BHLHE40, BIRC2, BIRC3, BLK,
BLNK, BMP2K, BMS1P4, BORCS8, BORCS8-MEF2B, BPHL, BRAF, BRIX1, BST2, BTBD19, BTG1, BTG2, BTRC, BUD31, BYSL, C1GALT1, CAB39L, CABLES1, CACYBP, CAGE1, CAHM, CALM2, CALM3, CALR, CAMK2D,
CAMK2G, CAP1, CAPN10, CAPNS1, CAPZA1, CARD8, CARD8-AS1, CASP8AP2, CATSPERD, CBFA2T3, CBLL1, CBLN3, CBX3, CBX5, CBX6, CBY2, CCDC107, CCDC121, CCDC124, CCDC137, CCDC28B, CCDC57, CCDC6, CCDC61, CCDC7,
CCDC77, CCDC88C, CCDC97, CCL22, CCL3, CCL5, CCNI, CCNL1, CCNT2, CCR10, CCR8, CCT3, CCT7, CCT8, CD164, CD22, CD226, CD27, CD28, CD2AP, CD37, CD40, CD48, CD53, CD58,
CD69, CD70, CD74, CD79A, CD83, CDC14A, CDC50A, CDK13, CDK19, CDKN1A, CDV3, CELSR3, CENPN, CEP135, CEP162, CEP192, CEP350, CEP57, CEP57L1, CEP85L, CEPT1, CFAP53, CFL1, CFL1P1, CFL2,
CFLAR, CFLAR-AS1, CGAS, CHAC2, CHAF1A, CHCHD5, CHM, CHMP1B, CHMP3, CHST7, CHTOP, CIITA, CIP2A, CISD2, CITED2, CLCN3, CLEC17A, CLEC2D, CLK1, CLN5, CLPTM1, CLTC, CLUHP3, CMTR1, CNOT1,
CNOT3, CNOT9, CNPPD1, CNPY3, CNPY4, CNTNAP1, COG4, COMMD3, COMMD3-BMI1, COP1, COPA, COPE, COPS2, COPS4, COPS5, COQ10B, COQ8B, CORO1A, COX15, COX17, COX18, COX6B1, COX7A2, COXFA4, CPAP,
CPEB2, CRAT, CREB1, CREM, CRTC2, CRYZ, CRYZL1, CS, CSDE1, CSF1, CSK, CTBS, CTSC, CTSS, CTSZ, CUEDC1, CUTA, CUTC, CXCL10, CXCR3, CXCR4, CXXC1, CYB561A3, CYB5A, CYB5R2,
CYBA, CYLD, CYP20A1, CYP51A1, CYS1, CYTIP, DALRD3, DAPP1, DARS1, DBF4, DBI, DCAF13, DCAF6, DCAF8, DCAKD, DCLRE1A, DCLRE1C, DCTD, DCUN1D3, DDIT4, DDX21, DDX39B, DDX3X, DDX41, DDX49,
DDX50, DEGS1, DENND3, DENND4A, DENND4B, DEPDC4, DHPS, DHX34, DIP2A, DIPK1A, DIS3, DLGAP1-AS1, DNAAF2, DNAJB11, DNAJB2, DNAJC10, DNAJC9, DNASE1L3, DNTTIP2, DOC2GP, DOCK10, DOHH, DOLK, DPP3, DPY19L3,
DPY19L4, DRAM1, DRAM2, DSCR9, DSN1, DUSP2, DUSP22, DUSP28, DUSP5, DXO, DYNC2I2, DYNLT2, DYNLT4, DYRK1A, DZIP3, E2F3, EAF2, EARS2, EBAG9, EBI3, ECD, ECHDC1, EDC4, EDEM1, EDEM3,
EED, EEF1A1, EEF1G, EEF2, EEF2K, EFCAB7, EHD1, EHD4, EHMT1, EIF2AK3, EIF2B4, EIF2S1, EIF2S3, EIF3B, EIF3E, EIF3K, EIF4A2, EIF4E2, EIF4ENIF1, EIF5, EIF5B, ELAC1, ELK3, ELL2, ELOVL6,
ELP2, EMC9, EMP3, ENKUR, ENO1, ENO1-AS1, ENO4, EPB41L2, EPC1, EPM2A, ERCC1, ERH, ERI2, ERN1, ESCO1, ESPL1, ESR1, ETFDH, ETV6, EXOSC5, EXTL2, FABP9, FADS1, FAM110A, FAM149B1,
FAM151A, FAM167A, FAM204A, FAM234A, FAM53C, FAM76B, FAS, FAS-AS1, FASTKD4, FBXL12, FBXL8, FBXO11, FBXO15, FBXO30, FBXO46, FBXO48, FBXO5, FBXW7, FCER2, FCHSD2, FCMR, FDPS, FEM1A, FGD2, FGF2,
FGGY, FGR, FIZ1, FKBP7, FOXA3, FOXP4, FSCN1, FSTL3, FUBP1, FUS, FXN, G3BP1, G3BP2, GABPA, GABPB1, GABPB1-IT1, GABPB2, GADD45B, GALC, GALK2, GANAB, GART, GAS5, GATAD2B, GCSAM,
GDI2, GDPD5, GEMIN7, GFOD2, GGA3, GGPS1, GHRL, GHRLOS, GIN1, GINS1, GK, GMFB, GMNN, GNG5, GNGT2, GOLM2, GOPC, GORAB, GP1BA, GPATCH4, GPBP1, GPBP1L1, GPN1, GPR108, GPR132,
GPR55, GPX4, GRIPAP1, GRK2, GRK3, GRPEL1, GRWD1, GSK3B, GSTCD, GSTO2, GTF2A1, GTF2B, GTF2E1, GTF2H1, GTF2H5, GTF2I, GTF3A, GTF3C5, GTF3C6, GTPBP1, GTPBP2, GYPC, GYS1, H1-2, H1-3,
H1-4, H1-5, H2AC11, H2AC12, H2AC14, H2AC15, H2AC16, H2AC17, H2AC20, H2AC21, H2AC4, H2AC6, H2AC7, H2AC8, H2AX, H2BC10, H2BC11, H2BC12, H2BC14, H2BC15, H2BC17, H2BC21, H2BC3, H2BC4, H2BC5,
H2BC7, H2BC8, H2BC9, H3C1, H3C10, H3C11, H3C12, H3C2, H3C3, H3C4, H3C7, H3C8, H4C1, H4C12, H4C13, H4C16, H4C2, H4C3, H4C4, H4C5, H4C6, H4C8, H4C9, HARS1, HARS2,
HAT1, HAUS8, HAX1, HBS1L, HCG11, HCLS1, HCST, HDAC2, HDHD2, HDLBP, HELQ, HERC4, HERPUD1, HEXIM1, HILPDA, HINT3, HIRIP3, HIVEP1, HIVEP2, HLA-DQA1, HLA-DRB5, HLA-E, HMGA1, HMGB2, HMGCL,
HMGN4, HMGXB4, HMOX2, HMSD, HNF1B, HNRNPA1, HNRNPA1P10, HNRNPA2B1, HNRNPC, HNRNPD, HNRNPH1, HNRNPH3, HNRNPK, HNRNPUL1, HNRNPUL2, HNRNPUL2-BSCL2, HORMAD2, HPS5, HS2ST1, HSBP1L1, HSP90AB1, HSP90B1, HSPA8, HTRA2, HTT,
HTT-AS, HYCC1, IBTK, ICAM1, ICAM2, ICAM4, IDE, IDH3B, IER3, IFI30, IFIH1, IFNAR1, IFNGR1, IFT122, IGF2BP3, IGF2R, IGFBP4, IGFLR1, IKBKB, IKBKE, IKZF3, IL15, IL21R, IL22RA2, IL23A,
IL23R, IL27, IL27RA, IL2RG, IL32, IL36G, IL4I1, IL6R, IL6ST, IL7, ILF3, IMP4, INCA1, ING1, INO80B, INO80B-WBP1, INO80C, INO80E, INPP5D, INTS12, INTS6, IPCEF1, IQCB1, IRF1, IRF2,
IRF2BP2, IRF2BPL, IRF3, IRF4, IRF7, IRF9, IST1, ITGA4, ITGB2, ITGB3BP, ITGB8, ITPKC, ITPR2, ITSN1, ITSN2, IVNS1ABP, JAGN1, JAK2, JAK3, JMJD6, JTB, JUN, JUNB, JUND, KARS1,
KAT6A, KAT6B, KAT7, KAZALD1, KCNA2, KCNN3, KCTD20, KCTD5, KDM1B, KDM4A, KDM4C, KDM5A, KDM5C, KHNYN, KIF11, KIF1C, KIF20B, KIF5B, KLF10, KLF6, KLHL5, KLKP1, KLLN, KMT2B, KMT2E,
KMT2E-AS1, KPNA5, KSR1, KXD1, L3MBTL4, LAMP3, LAP3, LAPTM5, LARP7, LASP1, LAT2, LATS1, LAX1, LBR, LCE3E, LCMT1, LCP1, LDHB, LENG8, LENG9, LGALS1, LIAS, LILRB1, LIMD2, LINC00265,
LINC00309, LINC00339, LINC00852, LMAN1, LMNB1, LNPEP, LONP1, LPXN, LRCH3, LRG1, LRP6, LRPPRC, LSP1, LSR, LTN1, LUC7L2, LY86, LYN, LYRM1, LYST, MAD2L1BP, MAGT1, MAK, MALAT1, MALT1,
MAML1, MAML2, MAN2C1, MAP1LC3B2, MAP3K11, MAP3K14, MAP3K5, MAP3K8, MAP4, MAP4K1, MAPK14, MARCKS, MARF1, MARS2, MAST3, MASTL, MAU2, MBD2, MBD4, MBD5, MBOAT7, MCCC1, MCEE, MCL1, MCM2,
MCM3, MCM3AP, MCM4, MCOLN2, MCU, MCUR1, MDC1, MDH1, MDM4, MDN1, ME2, MED11, MED18, MED20, MED22, MED29, MEGF8, MEPCE, METTL21A, METTL23, METTL2B, MEX3C, MFSD2A, MFSD8, MICAL1,
MICOS10, MIIP, MIR1204, MIR1207, MIR1260B, MIR142, MIR1538, MIR1539, MIR155, MIR155HG, MIR1908, MIR191, MIR3143, MIR3175, MIR3188, MIR3190, MIR3191, MIR3613, MIR3652, MIR365A, MIR3909, MIR3912, MIR3945, MIR425, MIR4285,
MIR4426, MIR4453, MIR4453HG, MIR4462, MIR4482, MIR4493, MIR4513, MIR4519, MIR4521, MIR4526, MIR4530, MIR4645, MIR4734, MIR4736, MIR4741, MIR4754, MIR4781, MIR484, MIR766, MIRLET7I, MITD1, MKKS, MKNK2, MMP9, MOB1A,
MOB3A, MOB4, MOGAT2, MON1B, MORC3, MORF4L2, MPC2, MPHOSPH10, MRFAP1, MROCKI, MRPL1, MRPL14, MRPL18, MRPL24, MRPL30, MRPL32, MRPL39, MRPL54, MRPS10, MRPS12, MRPS16, MRPS18C, MRPS27, MRPS33, MRPS7,
MS4A1, MSC, MSL2, MST1R, MT2A, MTCH2, MTF2, MTFP1, MTHFD2, MTIF3, MTR, MUC17, MUS81, MUTYH, MX2, MYB, MYD88, MYH9, MYL12A, MYL12B, MYL6, MYLIP, MYO1G, MYO9B, N4BP2,
NAA15, NAA50, NABP1, NACA, NAGK, NAMPT, NAP1L1, NAPSB, NARS1, NAT10, NBN, NBR1, NCF2, NCK1, NCK2, NCOA7, NCR2, NCSTN, NDE1, NDUFA13, NDUFA3, NDUFA7, NDUFAF1, NDUFAF3, NDUFAF4,
NDUFB7, NDUFC1, NDUFS4, NDUFS7, NDUFV2, NDUFV3, NECAP1, NECAP2, NEDD9, NEIL2, NEK7, NEK8, NELFA, NEURL4, NFAT5, NFATC2IP, NFATC3, NFE2L2, NFIC, NFKB1, NFKB2, NFKBIA, NFKBIB, NFKBID, NFKBIE,
NFKBIZ, NFX1, NFYA, NHLRC2, NIBAN1, NIBAN3, NID1, NIF3L1, NINJ1, NKIRAS1, NMRAL1, NMT1, NOA1, NOB1, NOCT, NOD2, NOL7, NOLC1, NOM1, NOP58, NOSIP, NOTCH2NLA, NPAT, NPC1, NPM1,
NR3C1, NRDC, NRROS, NRXN2, NSD3, NSFL1C, NSL1, NSUN4, NT5DC1, NUFIP2, NUP153, NUP188, NUP54, NUP62, NUP88, OAS2, OAZ1, ODAD3, OFD1, OGA, OGT, OPA3, OR7E91P, ORAI1, ORC3,
ORC4, OST4, OXTR, P4HA1, PAF1, PAFAH1B3, PAK1IP1, PAN2, PANK3, PAQR8, PARK7, PARN, PARP15, PAXBP1, PAXIP1, PBLD, PBX2, PCBP1, PCBP1-AS1, PCF11, PCIF1, PCNT, PCYT1A, PDAP1, PDCD7,
PDE7A, PDSS2, PEA15, PEX3, PEX7, PFKL, PFKM, PFN1, PGLS, PGM2, PHF20, PHIP, PHLDA1, PIBF1, PIEZO2, PIGN, PIGP, PIGV, PIH1D1, PIK3R1, PIK3R3, PIM2, PIP5K1B, PKM, PLA1A,
PLA2G4C, PLAU, PLEC, PLEKHA3, PLEKHG2, PMAIP1, PNISR, PNP, PNPLA4, PNRC1, PNRC2, POC5, POGLUT1, POLA2, POLD4, POLH, POLR1A, POLR1F, POLR1G, POLR1H, POLR2A, POLR2B, POLR2E, POP4, PPAN,
PPAN-P2RY11, PPCS, PPFIBP2, PPIB, PPID, PPIL3, PPM1B, PPM1K, PPM1M, PPP1R13L, PPP1R15A, PPP1R21, PPP1R8, PPP2R1A, PPP3CB, PPP6R1, PPRC1, PPTC7, PRADC1, PRIM2, PRKCD, PRKCSH, PRKDC, PRMT1, PRPF31,
PRPF39, PRPF40A, PRPF6, PRR19, PRRC2C, PRRG2, PSD4, PSENEN, PSMA2, PSMA6, PSMB1, PSMB2, PSMB3, PSMB8, PSMC3IP, PSMD8, PSMG1, PSPC1, PTBP1, PTCD2, PTCD3, PTEN, PTGIR, PTGR3, PTK6,
PTMA, PTP4A1, PTP4A2, PTPA, PTPN2, PTPN7, PTPRCAP, PTRH2, PUM3, PVT1, PXT1, QKI, QPCTL, RAB10, RAB28, RAB30, RAB4B, RAB4B-EGLN2, RABGAP1L, RABGGTB, RABL3, RAD1, RAD23B, RAET1K, RALBP1,
RALY, RANBP3, RAPGEF6, RARS2, RBBP4, RBBP5, RBBP8, RBL1, RBM15, RBM39, RBMS3, RBPJ, RBX1, RCC1, RCC2, RCSD1, RDH10, REL, REL-DT, RELA, RELB, RELCH, RETREG2, REV3L, REXO1,
RFFL, RFTN1, RFX3, RFX5, RFXANK, RGL2, RGS1, RHBDD1, RHOH, RICTOR, RIF1, RING1, RIOK1, RMDN1, RMI1, RMND1, RMRP, RND1, RNF126, RNF126P1, RNF139, RNF181, RNF207, RNF4, RNF6,
RNGTT, RNU11, RNU4ATAC, RO60, RPAIN, RPL10, RPL10A, RPL11, RPL13, RPL13A, RPL13AP5, RPL14, RPL15, RPL17, RPL18, RPL18A, RPL22L1, RPL23, RPL24, RPL27, RPL28, RPL29, RPL3, RPL31, RPL34,
RPL35A, RPL36, RPL37, RPL37A, RPL38, RPL4, RPL41, RPL5, RPL6, RPL7, RPL7A, RPL7L1, RPL9, RPLP1, RPP38, RPP40, RPRD2, RPS10, RPS10-NUDT3, RPS12, RPS14, RPS15, RPS15A, RPS16, RPS19,
RPS19BP1, RPS2, RPS24, RPS27, RPS27A, RPS28, RPS29, RPS3A, RPS4X, RPS5, RPS6, RPS7, RPS9, RPSA, RRAS, RRM2, RSBN1L, RSL1D1, RTTN, RUBCNL, RUNX1, RUVBL2, RWDD2B, S100A13, S100PBP,
S1PR1, S1PR4, SAE1, SAFB, SAFB2, SAMD10, SAMSN1, SARS2, SASH3, SCAF1, SCAF11, SCAF4, SCAF8, SCAMP3, SCAMP4, SCAND1, SCARF1, SCFD1, SCIMP, SCLY, SCYL2, SEC11C, SEC23B, SEC24A, SEC24C,
SEC62, SECISBP2, SEH1L, SELENOF, SELENOT, SELPLG, SEMA7A, SENP1, SEPHS2, SEPSECS, SEPTIN1, SEPTIN11, SEPTIN2, SERAC1, SERTAD1, SERTAD3, SESN1, SET, SETBP1, SETD4, SETD5, SETDB2, SF3B1, SF3B3, SF3B5,
SFI1, SFR1, SFT2D1, SFT2D3, SFXN2, SFXN4, SGMS1, SGO1, SGPP2, SGSM2, SGTA, SH2B3, SH2D3A, SH2D3C, SH3GL1, SIGLEC10, SIN3A, SINHCAF, SIRT1, SIRT2, SKIL, SLAMF1, SLAMF7, SLAMF8, SLC16A13,
SLC16A6, SLC1A5, SLC25A23, SLC25A32, SLC25A40, SLC2A5, SLC30A6, SLC30A7, SLC33A1, SLC35A1, SLC35B3, SLC35E1, SLC39A6, SLC39A9, SLC3A2, SLC4A1AP, SLC5A6, SLC60A2, SLC71A1, SLC9A8, SLCO5A1, SLFN5, SMAD2, SMAD7, SMARCA2,
SMARCC1, SMCHD1, SMG1, SMG5, SMG7, SMG7-AS1, SMG9, SMNDC1, SMPD1, SNHG1, SNHG15, SNHG3, SNHG5, SNHG6, SNHG8, SNHG9, SNN, SNORA21, SNORA24, SNORA37, SNORA50C, SNORA6, SNORA64, SNORA71D, SNORA78,
SNORA9, SNORD101, SNORD104, SNORD105, SNORD12B, SNORD12C, SNORD16, SNORD18A, SNORD2, SNORD24, SNORD25, SNORD26, SNORD27, SNORD28, SNORD29, SNORD43, SNORD45A, SNORD45C, SNORD48, SNORD49A, SNORD49B, SNORD50A, SNORD50B, SNORD58A, SNORD58B,
SNORD60, SNORD68, SNORD74, SNORD75, SNORD76, SNRNP27, SNRPA, SNRPB, SNRPC, SNRPD1, SNRPD2, SNRPE, SNX14, SNX17, SNX20, SNX3, SNX5, SOCS1, SOD2, SON, SORL1, SOWAHD, SP140, SP3, SPATC1,
SPG11, SPHK2, SPIB, SPN, SPPL2A, SRF, SRGN, SRP54, SRRM2, SRSF1, SRSF3, SRSF7, SS18, SSBP1, ST7-AS1, ST7L, ST8SIA4, STAMBPL1, STARD10, STARD3NL, STARD4, STARD7, STAT1, STAT3, STAT5A,
STAT6, STK17B, STK35, STK38, STK4, STK40, STRADA, STX11, STX5, STX7, STXBP3, STXBP5, SUB1, SUGP1, SUGT1, SUPT16H, SUPT7L, SWSAP1, SYMPK, SYNCRIP, SYNGAP1, SYNGR2, SYNGR3, SYTL3, TAF11,
TAF12, TAF15, TAF4B, TAF5, TAF6, TANK, TAOK3, TAPBPL, TATDN3, TBC1D17, TBC1D22B, TBCC, TBCCD1, TBCK, TBL3, TBP, TBPL1, TCEANC2, TCP1, TDG, TDP2, TERF2IP, TESK2, TESPA1, TET2,
TFAM, TFB1M, TFPT, TGIF2, THAP1, THAP2, THAP7, THAP7-AS1, THAP8, THAP9, THG1L, THNSL1, THOC1, THRAP3, TIAL1, TICAM1, TICAM2, TIFA, TIGD1, TIMM21, TIMM44, TIMMDC1, TIPARP, TIPARP-AS1, TIPE1,
TJAP1, TLCD1, TLR1, TLR7, TMBIM4, TMBIM6, TMC6, TMC8, TMEM126A, TMEM128, TMEM131, TMEM131L, TMEM138, TMEM14B, TMEM167A, TMEM217, TMEM238, TMEM242, TMEM38A, TMEM39A, TMEM41B, TMEM50B, TMEM59, TMEM63B, TMEM69,
TMEM79, TMEM91, TMPO, TMSB4X, TMTC2, TNFAIP3, TNFRSF10B, TNFRSF14, TNFRSF17, TNFRSF4, TNFSF13B, TNFSF14, TNFSF9, TNIP1, TNPO2, TNPO3, TOB1, TOB2, TOE1, TOMM40, TOMM6, TOMM7, TOR3A, TP53, TPI1P2,
TPMT, TPR, TPT1, TRA2B, TRADD, TRAF3, TRAF3IP2-AS1, TRAF7, TRAPPC10, TRAPPC2, TRAPPC2B, TRAPPC3, TRAPPC6B, TRAPPC8, TRIM13, TRIM33, TRIM38, TRIM8, TRIP10, TRIP4, TRMT10C, TRMT11, TRPM7, TSC22D4, TSEN34,
TSHZ1, TSLIG1, TSPAN31, TSPAN33, TSR1, TSSK6, TTC1, TTC27, TTC3, TTC32, TTC9C, TTF2, TTI2, TUBA4A, TUBA4B, TXN, TXNDC9, TXNL1, TYK2, TYMS, TYROBP, TYW3, U2AF1, U2AF1L4, UBAP2L,
UBC, UBE2D3, UBE2Q1, UBE2S, UBE4A, UBFD1, UBL5, UBL7, UBR2, UCHL5, UCKL1, UFC1, UFL1, UGDH, UGGT1, UPF2, UQCRC2, USE1, USO1, USP1, USP10, USP16, USP3, USP34, USP37,
USP45, USP48, USP49, USP53, UTP3, UXS1, VASP, VMA22, VMP1, VPS25, VPS26C, VPS36, VPS4B, WAC, WARS1, WARS2, WDFY4, WDPCP, WDR11, WDR25, WDR36, WDR4, WDR62, WDR75, WDR89,
WRAP53, WTAP, XAB2, XPO1, XPO5, XRCC4, YARS1, YBEY, YJU2, YJU2B, YLPM1, YME1L1, ZBED11, ZBED5, ZBTB1, ZBTB11, ZBTB17, ZBTB2, ZBTB21, ZBTB25, ZBTB32, ZBTB37, ZBTB4, ZC3H10, ZC3H12C,
ZC3H12D, ZC3H4, ZC3H7A, ZCCHC2, ZCCHC3, ZCCHC8, ZCWPW1, ZEB1, ZEB1-AS1, ZFAND3, ZFAND5, ZFAS1, ZFAT, ZFC3H1, ZFP36, ZFP36L1, ZFP36L2, ZFP69B, ZFP91, ZFP91-CNTF, ZKSCAN5, ZMPSTE24, ZMYND12, ZMYND8, ZNF101,
ZNF136, ZNF146, ZNF165, ZNF174, ZNF184, ZNF2, ZNF24, ZNF260, ZNF263, ZNF267, ZNF271P, ZNF292, ZNF296, ZNF3, ZNF335, ZNF33A, ZNF33B, ZNF397, ZNF408, ZNF440, ZNF444, ZNF460, ZNF490, ZNF516, ZNF518A,
ZNF524, ZNF547, ZNF561, ZNF564, ZNF565, ZNF566, ZNF569, ZNF570, ZNF581, ZNF584, ZNF646, ZNF668, ZNF687, ZNF688, ZNF708, ZNF749, ZNF775, ZNF780A, ZNF791, ZNF8, ZNF837, ZNF878, ZNFX1, ZNHIT6, ZNRD2,
ZPBP2, ZSCAN12, ZSCAN30, ZSCAN31, ZSCAN32, ZSWIM4, ZWILCH, ZZZ3
